thiamylal
Homo sapiens, DrugCentral

Targets (16):
- GABRA1 (gamma-aminobutyric acid type A receptor subunit alpha1): positive allosteric modulator; mechanism of action; ion channel
- GABRB2 (gamma-aminobutyric acid type A receptor subunit beta2): positive allosteric modulator; mechanism of action; ion channel
- GABRD (gamma-aminobutyric acid type A receptor subunit delta): positive allosteric modulator; mechanism of action; ion channel
- GABRB1 (gamma-aminobutyric acid type A receptor subunit beta1): positive allosteric modulator; mechanism of action; ion channel
- GABRE (gamma-aminobutyric acid type A receptor subunit epsilon): positive allosteric modulator; mechanism of action; ion channel
- GABRA4 (gamma-aminobutyric acid type A receptor subunit alpha4): positive allosteric modulator; mechanism of action; ion channel
- GABRA2 (gamma-aminobutyric acid type A receptor subunit alpha2): positive allosteric modulator; mechanism of action; ion channel
- GABRB3 (gamma-aminobutyric acid type A receptor subunit beta3): positive allosteric modulator; mechanism of action; ion channel
- GABRA3 (gamma-aminobutyric acid type A receptor subunit alpha3): positive allosteric modulator; mechanism of action; ion channel
- GABRG3 (gamma-aminobutyric acid type A receptor subunit gamma3): positive allosteric modulator; mechanism of action; ion channel
- GABRA6 (gamma-aminobutyric acid type A receptor subunit alpha6): positive allosteric modulator; mechanism of action; ion channel
- GABRG2 (gamma-aminobutyric acid type A receptor subunit gamma2): positive allosteric modulator; mechanism of action; ion channel
- GABRA5 (gamma-aminobutyric acid type A receptor subunit alpha5): positive allosteric modulator; mechanism of action; ion channel
- GABRQ (gamma-aminobutyric acid type A receptor subunit theta): positive allosteric modulator; mechanism of action; ion channel
- GABRP (gamma-aminobutyric acid type A receptor subunit pi): positive allosteric modulator; mechanism of action; ion channel
- GABRG1 (gamma-aminobutyric acid type A receptor subunit gamma1): positive allosteric modulator; mechanism of action; ion channel
